Cervical spondylosis
Homo sapiens, Human Phenotype Ontology gene annotations

Arthrosis, i.e., of degenerative joint disease, affecting the cervical vertebral column.

Identifier: HP:0008480
Synonyms: Cervical osteoarthritis; Cervical spine degeneration; Neck arthritis
Parent terms: is a Abnormal cervical spine morphology

Genes with this phenotype in their diseases (3):
- COX18 (cytochrome c oxidase assembly factor COX18): Charcot-Marie-tooth disease axonal type 2MM (OMIM:621488, 2/2)
- HTRA1 (HtrA serine peptidase 1): Cerebral autosomal recessive arteriopathy-subcortical infarcts-leukoencephalopathy (ORPHA:199354, frequent)
- MIR140 (microRNA 140): spondyloepiphyseal dysplasia, nishimura type (OMIM:618618, 2/2)
